# TG(18:1(9Z)/22:6(4Z,7Z,10Z,13Z,16Z,19Z)/20:5(5Z,8Z,11Z,14Z,17Z))

Organism: Homo sapiens
Source: Harmonizome dataset HMDB Metabolites of Enzymes
Set type: metabolite
Association: protein-metabolite associations by manual literature curation
Measurement: association by literature curation

Genes (34):
- CES1 (carboxylesterase 1)
- LIPA (lipase A, lysosomal acid type)
- APOE (apolipoprotein E)
- PNLIPRP2 (pancreatic lipase related protein 2 (gene/pseudogene))
- APOA5 (apolipoprotein A5)
- LPL (lipoprotein lipase)
- MGLL (monoglyceride lipase)
- APOA1 (apolipoprotein A1)
- CPT1A (carnitine palmitoyltransferase 1A)
- LIPF (lipase F, gastric type)
- CEL (carboxyl ester lipase)
- APOA4 (apolipoprotein A4)
- DGAT1 (diacylglycerol O-acyltransferase 1)
- PNPLA4 (patatin like domain 4, phospholipase and triacylglycerol lipase)
- CPT1B (carnitine palmitoyltransferase 1B)
- LIPE (lipase E, hormone sensitive type)
- PNLIP (pancreatic lipase)
- DGAT2 (diacylglycerol O-acyltransferase 2)
- MOGAT2 (monoacylglycerol O-acyltransferase 2)
- LIPC (lipase C, hepatic type)
- LIPG (lipase G, endothelial type)
- CPT2 (carnitine palmitoyltransferase 2)
- PLB1 (phospholipase B1)
- P4HB (prolyl 4-hydroxylase subunit beta)
- MOGAT1 (monoacylglycerol O-acyltransferase 1)
- PNPLA3 (patatin like domain 3, 1-acylglycerol-3-phosphate O-acyltransferase)
- MOGAT3 (monoacylglycerol O-acyltransferase 3)
- APOC3 (apolipoprotein C3)
- CD36 (CD36 molecule (CD36 blood group))
- APOB (apolipoprotein B)
- SLC27A1 (solute carrier family 27 member 1)
- CETP (cholesteryl ester transfer protein)
- MTTP (microsomal triglyceride transfer protein)
- PNLIPRP1 (pancreatic lipase related protein 1)

Link: http://www.hmdb.ca/metabolites/HMDB50277
